Organism: Homo sapiens
Source: Harmonizome dataset CCLE Cell Line Gene CNV Profiles
Set type: cell line
Association: gene-cell line associations by copy number variation of gene across cell lines
Measurement: copy number variation by microarray

High copy number (459):
GULP1, LINC01106, THSD7B, LOC729911, SYN3, APBA2, ANKAR, OSGEPL1, ORMDL1, ASNSD1, PMS1, SLC40A1, WDR75, ORC2, NIF3L1, CASP8, FLACC1, PPIL3, CLK1, LARGE1, LOC100130452, CCDC150, COL3A1, MIR1245A, MIR1245B,
MIR3606, AKAP19, MSTN, KCTD18, LOC100507140, AOX1, BZW1, AOX2P, FZD7, SUMO1, SGO2, CASP10, CFLAR-AS1, CFLAR, NDUFB3, HYCC2, ADGRF5, SPATS2L, PGAP1, GTF3C3, C2orf66, MIR3129, STK17B, MOB4, HSPE1-MOB4,
HSPD1, HSPE1, SF3B1, COQ10B, DNAH7, SLC39A10, DIRC1, INPP1, TRAK2, STRADB, GLS, HIBCH, ALS2, TMEM237, NABP1, STAT4, CAVIN2, PCGEM1, TMEFF2, SATB2-AS1, MAIP1, TYW5, C2orf69, FTCDNL1, MPP4,
SNORD70, SNORD11B, SNORD11, NOP58, GALNT15, COL5A2, CDK15, ANKRD44, ZNF204P, ZNF391, VN1R10P, POM121L2, MFSD6, NEMP2, CATSPERT, STAT1, SATB2, MARS2, RFTN2, LOC200726, MIR3130-2, MIR3130-1, MDH1B, FASTKD2, CPO,
DYTN, HECW2, PLCL1, SESTD1, ZNF184, ARHGAP15, MYO1B, SNORA41, SNORD51, EEF1B2, NDUFS1, CMKLR2, INO80D, ZDBF2, NAB1, ZEB2-AS1, ADAM23, MIR2355, KLF7, CARF, SP5, LINC01124, METTL8, DCAF17, GORASP2,
GAD1, CYP20A1, H4C11, H2AC14, H2BC13, H2AC13, LOC100131289, H3C10, H2BC14, H4C12, H2BC15, H2AC15, MIR1258, MIR561, ICOS, MIR4437, GCSHP3, BOLL, MYO3B, TFPI, CTLA4, CD28, CYBRD1, TLK1, ZEB2,
WDR12, RAPH1, ABI2, KYNU, CWC22, OR2B6, H2AC16, H4C13, H1-5, H3C11, NRP2, TEX41, NBEAL1, LRRCC1, SLC25A12, DYNC1I2, H2AC17, H2BC17, OR2B2, H3C12, NEUROD1, PPP1R1C, ITGA4, ITPRID2, DNAJC10,
FRZB, NUP35, DUSP19, NCKAP1, CALCRL, C22orf42, QTMAN, PDE1A, MIR4764, CHRNA1, WIPF1, FAM117B, ZSWIM2, CHN1, LARGE-AS1, METAP1D, ZNF804A, HAT1, UBE2E3, CERKL, ITGA6, DLX2, DLX1, SIK1, FKBP7,
PJVK, PRKRA, TTN, TTN-AS1, CCDC141, MIR933, ATP5MC3, ATF2, EVX2, HOXD13, LNPK, MIR1246, LINC01116, LINC00869, RAPGEF4-AS1, PDK1, H2BC18, GPR155, RBM45, OSBPL6, PLEKHA3, FAM171B, IFT70A, IFT70B, CCND2,
FSIP2, HAGLR, HOXD3, HOXD1, MIR10B, HOXD4, MTX2, HOXD11, HOXD10, HOXD12, HOXD9, HOXD-AS2, HOXD8, ARL5A, MUC21, MUC22, ZC3H15, RAPGEF4, SP9, SCRN3, CIRSR, LINC01305, SP3, RND3, MUCL3,
CACNB4, CDSN, PSORS1C2, C6orf15, HCG27, PSORS1C1, POU5F1, TCF19, PSORS1C3, ICA1L, CCHCR1, ITGAV, TM4SF20, CDCA7, OLA1, STAM2, YY1P2, MAP3K20-AS1, MAP3K20, SFTA2, DDR1, VARS2, MIR4640, GTF2H4, NXPH2,
SPOPL, PDE11A, PRPF40A, LOC100130691, HNRNPA3, NFE2L2, MIR3128, AGPS, HCG22, HNMT, LINC01012, MDC1, TUBB, RIF1, MIR4773-2, MIR4773-1, TNFAIP6, NEB, RBM43, NMI, PPP1R18, NRM, ARL6IP6, PIKFYVE, HLA-E,
IDH1, IDH1-AS1, IER3, FLOT1, DHX16, C6orf136, PPP1R10, ATAT1, ABCF1, GNL1, MIR877, MRPS18B, PRR3, FMNL2, CCNYL1, MIR4775, FZD5, PLEKHM3, CRYGC, CRYGD, CRYGB, CRYGA, LOC100507443, LOC100144595, NR4A2,
NAALADL2, METTL21A, CREB1, RPRM, KCNJ3, GPD2, PABPC1P2, MARCHF7, CD302, WDSUB1, SLC4A10, TBR1, PSMD14, B3GALT1, ACVR1C, LYPD1, ERMN, LYPD6, MIR4785, ZRANB3, ACVR2A, ORC4, GCG, DPP4, TANK,
ACVR1, CYTIP, GALNT5, LOC100507600, MCM6, LCT, DARS1, CXCR4, MMADHC, GCA, IFIH1, FAP, RAB3GAP1, BAZ2B, MAP3K19, TANC1, RAB6D, CCDC74A, CERS6, UBXN4, CFC1, PLA2R1, MIR128-1, LINC01120, CCNT2-AS1,
CCNT2, ACMSD, IWS1, ERCC3, CYP27C1, MIR4783, MAP3K2, PROC, ACOXL, ZNF385B, ZC3H8, RGPD8, ZC3H6, MIR4774, LINC03124, FBLN7, PLEKHB2, FAM168B, CDRT15P3, SCN7A, KCNH7, CCDC148-AS1, GYPC, CCDC148, GALNT13,
HS6ST1, DAPL1, BCL2L11, ARHGEF4, XIRP2, BBS5, KLHL41, FASTKD1, MIR3679, FIGN, CDKN2A-AS1, MERTK, TMEM87B, KIF5C, UGGT1, SLC20A1, FLJ42351, EPC2, LYPD6B, LIMS1, IL1A, IL1B, SOWAHC, ANAPC1, ECRG4,
IL36B, IL38, IL36A, IL36RN, UXS1, IL37, IL36G, RGPD3, STK39, SULT1C3, GPR148, AMER3, LOC440910, POTEE, UPP2, PHOSPHO2, CFAP210, PPIG, TTC21B-AS1, TTC21B, LOC100506124, SCN1A, CHCHD5, TTL, POLR1B,
PKP4, ITGB6, RBMS1, GPR17, LIMS2, MYO7B, SFT2D3, ST6GAL2, CERS6-AS1

Low copy number (149):
- TMEM102 (transmembrane protein 102)
- SLC35G6 (solute carrier family 35 member G6)
- TNFSF12-TNFSF13 (TNFSF12-TNFSF13 readthrough)
- TNFSF12 (TNF superfamily member 12)
- TNFSF13 (TNF superfamily member 13)
- POLR2A (RNA polymerase II subunit A)
- ZBTB4 (zinc finger and BTB domain containing 4)
- FGF11 (fibroblast growth factor 11)
- CHRNB1 (cholinergic receptor nicotinic beta 1 subunit)
- SPEM2 (SPEM family member 2)
- PCMTD1 (protein-L-isoaspartate (D-aspartate) O-methyltransferase domain containing 1)
- SPEM1 (spermatid maturation 1)
- PRSS1 (serine protease 1)
- CEP162 (centrosomal protein 162)
- LINC00886 (long independently transcribed non-coding RNA 886)
- MIR4670 (microRNA 4670)
- SENP3 (SUMO specific peptidase 3)
- SENP3-EIF4A1 (SENP3-EIF4A1 readthrough (NMD candidate))
- SNORA48 (small nucleolar RNA, H/ACA box 48)
- SNORA67 (small nucleolar RNA, H/ACA box 67)
- SNORD10 (small nucleolar RNA, C/D box 10)
- EIF4A1 (eukaryotic translation initiation factor 4A1)
- TRG-AS1 (TRG antisense RNA 1)
- DCLK1 (doublecortin like kinase 1)
- VCL (vinculin)
- MIR622 (microRNA 622)
- ECM2 (extracellular matrix protein 2)
- MTRNR2L6 (MT-RNR2 like 6 (pseudogene))
- CD68 (CD68 molecule)
- MPDU1 (mannose-P-dolichol utilization defect 1)
- IP6K1 (inositol hexakisphosphate kinase 1)
- XKR4 (XK related 4)
- CENPP (centromere protein P)
- NBPF6 (NBPF member 6)
- LINC00433 (long independently transcribed non-coding RNA 433)
- SLITRK5 (SLIT and NTRK like family member 5)
- MIR4500 (microRNA 4500)
- LINC00353 (long independently transcribed non-coding RNA 353)
- SLITRK1 (SLIT and NTRK like family member 1)
- LINC00351 (long independently transcribed non-coding RNA 351)
- SLITRK6 (SLIT and NTRK like family member 6)
- CALB2 (calbindin 2)
- MIR4500HG (MIR4500 host gene)
- LINC00559 (long independently transcribed non-coding RNA 559)
- RNU6-69P (RNA, U6 small nuclear 69, pseudogene)
- FSHR (follicle stimulating hormone receptor)
- SOX15 (SRY-box transcription factor 15)
- ARID2 (AT-rich interaction domain 2)
- NLRP2 (NLR family pyrin domain containing 2)
- TARP (TCR gamma alternate reading frame protein)
- JAK1 (Janus kinase 1)
- PLCE1 (phospholipase C epsilon 1)
- INTS3 (integrator complex subunit 3)
- WASHC2A (WASH complex subunit 2A)
- LOC340357
- SHBG (sex hormone binding globulin)
- FXR2 (FMR1 autosomal homolog 2)
- BCOR (BCL6 corepressor)
- PDE6G (phosphodiesterase 6G)
- CCDC137 (coiled-coil domain containing 137)
- TSPAN10 (tetraspanin 10)
- OXLD1 (oxidoreductase like domain containing 1)
- NPLOC4 (NPL4 homolog, ubiquitin recognition factor)
- TNK1 (tyrosine kinase non receptor 1)
- GPS2 (G protein pathway suppressor 2)
- ACAP1 (ArfGAP with coiled-coil, ankyrin repeat and PH domains 1)
- NEURL4 (neuralized E3 ubiquitin protein ligase 4)
- EIF5A (eukaryotic translation initiation factor 5A)
- TMEM95 (transmembrane protein 95)
- LMO7 (LIM domain 7)
- ARL16 (ARF like GTPase 16)
- KCTD11 (potassium channel tetramerization domain containing 11)
- GCGR (glucagon receptor)
- MCRIP1 (MAPK regulated corepressor interacting protein 1)
- PPP1R27 (protein phosphatase 1 regulatory subunit 27)
- P4HB (prolyl 4-hydroxylase subunit beta)
- SLC25A10 (solute carrier family 25 member 10)
- MRPL12 (mitochondrial ribosomal protein L12)
- HGS (hepatocyte growth factor-regulated tyrosine kinase substrate)
- ALYREF (Aly/REF export factor)
- ARHGDIA (Rho GDP dissociation inhibitor alpha)
- ANAPC11 (anaphase promoting complex subunit 11)
- CNTN6 (contactin 6)
- SIRT7 (sirtuin 7)
- MAFG-AS1 (MAFG antisense RNA 1)
- PYCR1 (pyrroline-5-carboxylate reductase 1)
- MAFG (MAF bZIP transcription factor G)
- NPB (neuropeptide B)
- PCYT2 (phosphate cytidylyltransferase 2, ethanolamine)
- MYADML2 (myeloid associated differentiation marker like 2)
- LINC00333 (long independently transcribed non-coding RNA 333)
- NOTUM (notum, palmitoleoyl-protein carboxylesterase)
- HOMER2 (homer scaffold protein 2)
- STRA13
- ASPSCR1 (ASPSCR1 tether for SLC2A4, UBX domain containing)
- MAGI1 (membrane associated guanylate kinase, WW and PDZ domain containing 1)
- DUS1L (dihydrouridine synthase 1 like)
- DCXR (dicarbonyl and L-xylulose reductase)
- RAC3 (Rac family small GTPase 3)
- GPS1 (G protein pathway suppressor 1)
- LRRC45 (leucine rich repeat containing 45)
- WDPCP (WD repeat containing planar cell polarity effector)
- FASN (fatty acid synthase)
- TEX19 (testis expressed 19)
- UTS2R (urotensin 2 receptor)
- CD7 (CD7 molecule)
- EYS (EGF-like photoreceptor maintenance factor)
- RFNG (RFNG O-fucosylpeptide 3-beta-N-acetylglucosaminyltransferase)
- MYC (MYC proto-oncogene, bHLH transcription factor)
- ANKRD11 (ankyrin repeat domain 11)
- SLC16A3 (solute carrier family 16 member 3)
- SECTM1 (secreted and transmembrane 1)
- CSNK1D (casein kinase 1 delta)
- FUT8 (fucosyltransferase 8)
- GAREM1 (GRB2 associated regulator of MAPK1 subtype 1)
- STK32B (serine/threonine kinase 32B)
- PRSS3P2 (PRSS3 pseudogene 2)
- OGFOD3 (2-oxoglutarate and iron dependent oxygenase domain containing 3)
- MIR320B2 (microRNA 320b-2)
- RUMY2 (RUMY family member 2)
- PAX5 (paired box 5)
- LGALS9B (galectin 9B)
- NVL (nuclear VCP like)
- H2BP1 (H2B histone pseudogene 1)
- FCGR1BP (Fc gamma receptor Ib, pseudogene)
- CYBC1 (cytochrome b-245 chaperone 1)
- HEXD (hexosaminidase D)
- FOXK2 (forkhead box K2)
- HCRTR2 (hypocretin receptor 2)
- GFRAL (GDNF family receptor alpha like)
- RAB40B (RAB40B, member RAS oncogene family)
- FN3KRP (fructosamine 3 kinase related protein)
- FN3K (fructosamine 3 kinase)
- NARF (nuclear prelamin A recognition factor)
- ZNF750 (zinc finger protein 750)
- USP25 (ubiquitin specific peptidase 25)
- SACK1B (scaffolding CK1 anchoring protein B)
- WDR45B (WD repeat domain 45B)
- GUSBP4 (GUSB pseudogene 4)
- COL21A1 (collagen type XXI alpha 1 chain)
- RAB23 (RAB23, member RAS oncogene family)
- BAG2 (BAG cochaperone 2)
- DNAJC24 (DnaJ heat shock protein family (Hsp40) member C24)
- BMP5 (bone morphogenetic protein 5)
- CCDC57 (coiled-coil domain containing 57)
- TBCD (tubulin folding cofactor D)
- BEND6 (BEN domain containing 6)
- ADARB2 (adenosine deaminase RNA specific B2 (inactive))
- FAM86DP (family with sequence similarity 86 member D, pseudogene)

Gene list: L540
